congenital myasthenic syndrome 3B
Caenorhabditis elegans, Alliance of Genome Resources disease annotations

A congenital myasthenic syndrome characterized by autosomal recessive inheritance of postsynaptic neuromuscular junction defects resulting in rapid decay in endplate current and a failure to reach the threshold for depolarization and early onset progressive muscular weakness that has material basis in homozygous or compound heterozygous mutation in the CHRND gene on chromosome 2q37.

Identifier: DOID:0110665
Synonyms: CMS3B; congenital myasthenic syndrome 3B, fast-channel
Parent terms: is a autosomal recessive disease; is a congenital myasthenic syndrome; is a Congenital Myasthenic Syndrome, Fast-Channel
Evidence codes: IEA electronic annotation

Associated genes (1):
- acr-3 (Acetylcholine receptor subunit beta-type acr-3): implicated via orthology, IEA based on CHRND (Hsa)
